# Red blood cell count 30010 raw

Organism: Homo sapiens
Source: Enrichr library UK Biobank GWAS v1
Set type: genes mapped to variants associated with a trait
Resource: https://www.ukbiobank.ac.uk/tag/gwas/

Genes (596):
DSTYK, MICALL1, LARP4B, ADRA1B, PSMA3, PHGDH, PXK, TBC1D4, DYRK1A, NPRL3, NOL4L, MTFR1L, PTEN, WLS, GJA5, UNCX, ARID2, H2BC4, ERG, CRK, CARMIL1, POU2AF1, MDM2, SLC25A37, TLR10,
VLDLR, CEBPA, TRAF3IP2, ETS1, PRKDC, TFR2, ZFPM2, ZBTB16, WIZ, FIG4, PBK, UGCG, BICDL1, SLC9A3, H2AZ2, CHCHD2, ZDHHC24, E2F8, BLK, UGT8, TRMT61B, FLOT2, SPPL2A, PKIB, GAS6,
AKAP13, SAE1, TMEM72, NSF, ABCC6, PINX1, JOSD2, ZFYVE1, SRRM1, SALL1, MAP4K5, ZMIZ1, EGLN2, ZSCAN23, COBLL1, TLR1, XKR7, ARIH1, MPZL2, RFT1, RTL9, UBE2E3, ARID1B, C11orf65, PLCL2,
MAP4, C1QL1, AFF1, TRIB1, JAG1, HM13, ZBTB37, NT5C3A, PRL, EGLN1, PRIM1, CDA, PRKAG2, TBC1D12, DHODH, KITLG, HLA-B, BRD3, MEF2C, GPRC5A, EGLN3, BRF1, ESRRG, NPLOC4, RSPO3,
HLA-DRB1, ANKMY1, SLC12A2, IRX6, ZC3H4, TMPRSS6, ZNF335, KCNN4, RRM2B, FAM9B, GDF2, ZBTB38, LPP, CYP21A2, NT5C2, H2AC12, STK36, CA8, RCL1, CC2D2A, PRDM16, SLC38A5, HGSNAT, PLCB3, MAPT,
ATP5PO, BACH2, IFT81, FOXD2, TBC1D32, TUBD1, CIMAP1B, BMP2K, SETD1A, USP3, QKI, PTPRC, IER3, HLA-E, HOXA9, DAZAP1, BTG2, PDZK1IP1, ACOT6, DDX6, RGS3, NKX2-3, ATP2A2, ANP32B, DOK2,
ETV6, BBS7, SH2B3, KLF7, LHX3, MAP2K2, TEX9, RPH3A, JARID2, DGKB, SGF29, TCIM, BNIP3L, CCDC18, H1-7, ZMIZ2, SNX1, PTPN2, SRL, IRF2BP1, ASF1A, TERT, GYPA, PPP1CC, MRPL33,
TRIM56, CEP164, ARHGEF3, CYP1A2, MLEC, COL2A1, PRKCE, CDKN2C, DNAH2, SMIM1, LY75, CDK12, SMAD7, ZEB2, ATP5F1E, H1-5, GPR101, OSMR, TFRC, ATR, C11orf58, ARPC1A, BCL2L1, PRKAR1B, CCND3,
ALAS2, STXBP4, FBXL9P, TRAIP, NFATC3, GCAT, BORCS6, NDUFAF6, STX1B, GATA5, HFE, LINC01550, KLRC2, FOCAD, ESR2, MBD2, TNFRSF13B, HBS1L, ULK4, THRB, PBRM1, CNOT8, MARCHF8, POMP, STRADA,
NFIB, RFTN2, LSM4, H2BC11, HK1, LIPC, DENND2B, DNM3, EOLA1, GPATCH2, PPP1R1B, FBXO28, NCOA4, GTF2B, CDK6, HMGCL, OR2J1, TESK2, OBP2B, CYP27A1, SPATA33, AKAP9, BCL2L11, A4GALT, MYO16,
AMOT, SPIDR, TRPC3, DIS3, TF, MOGAT2, XPO7, SLC4A2, SLC39A8, HEXA, SCGB1C1, HSPA6, EDN1, HABP2, FRMD4A, BAZ1A, ERAL1, TDRD12, DCDC1, SLC16A10, ATXN2, HOXD11, VCF1, STMP1, MYO9A,
GFOD2, EIF3C, ZNF106, EPB41L5, HLA-A, ITSN1, C3orf38, SLC25A21-AS1, NGF, AFDN, ASXL2, PFKFB1, BCL11B, FADS1, TMCC2, CENPF, FRG1BP, ZNF217, PIEZO1, COPS4, TENT5C, IL33, HSD11B1, MSRA, TACR3,
SUGCT, TET2, COL7A1, MTERF1, MECOM, ARL17A, GLIS3, MTX1, SLC4A8, CTBP2, ACMSD, ACOXL, ARHGEF40, SP1, HAVCR1, CCND2, ERI1, MYL10, SPAG7, SLC14A2, RBMS1, IKZF1, HNF4A, CHCHD10, PTBP1,
IQGAP2, RREB1, TTLL4, ID2, STARD9, PSMB10, TADA2A, VAC14, CPEB4, ZFHX3, TRIM58, SP3, FOXF1, COPS7A, ACSBG1, L3MBTL3, C11orf21, EOLA2, C1orf185, LMAN2, ATP6V1G3, TRAF3IP3, KDM2A, SKAP1, PDE10A,
LINC01118, GLCE, FANCL, FBLIM1, CACNA1C, PPRC1, CTDSPL, TFDP2, CCDC92, ITM2C, SPOP, CYP2C8, HECTD4, PIK3CA, ARPC1B, GCKR, EXOC3L2, DHRS3, FBXL5, SETBP1, HOXB3, PKN2, CHURC1-FNTB, BCAS3, TAF9B,
AGAP1, FRMD5, DLL1, PROX1, RAD51B, MIPOL1, FGF5, TMEM161B, LIN54, HOXA10, STARD13, FMN1, CBX7, CDK5RAP3, RFC1, RGS14, TRADD, ATP2B4, HLA-DQA1, MAPK13, ZYG11A, NRG4, UBE2E2, CHEK2, EIF4G1,
ST3GAL3, IRF2BP2, SHLD2, HDDC2, EHBP1L1, CDCA5, WWP2, PNPLA1, CDHR4, FOXP1, WNT7B, KLF11, BMAL1, MITF, RPL29, DPP8, ANGPT1, DR1, SSH2, HNRNPA3, TAF5L, ACTN1, LRRC71, BBS1, FCGR2C,
TXNL4B, COMMD6, CCER1, OR2J3, EIF2AK4, USP4, PTPRF, CD164, DOT1L, KRABD4, TMC6, KLHL20, LMO2, CYSRT1, PTPN1, FST, LRRIQ4, RALGAPA1, EXD1, NRIP1, CFB, SENP7, ATP8B1, ACTA2, PHF6,
ZGPAT, TRIM33, BCLAF3, MYL2, GMDS, AS3MT, MAP3K19, TFCP2L1, IRAG1, RAI14, NREP, CHIC2, NPEPPS, SERTAD2, KCNK5, MAST2, KLHL29, USP25, DUSP9, TBX6, PRR12, MACIR, ERBB3, PPP4R3A, FZD6,
HOXD4, TSC22D2, GSDMC, KIT, AK1, TUBB1, PLLP, SBF2, INTS8, HMG20A, THADA, SOX4, AKT3, BMPR2, PIK3R1, CDKN2D, CASP9, PLEKHM1, ZNF184, UNC119B, BCL2, TP53, CD36, GMPR, PPARGC1A,
ATAD2B, USP1, AZGP1, KANSL1, DENND4A, DNAJA4, SLC12A4, COMMD1, SMPD3, ATP11A, SNX8, HLA-G, ARK2N, KLF6, AFF3, AUTS2, GJA1, NCOA7, EMX2, SPTA1, HAPLN4, NFE2, KIF1B, TRPS1, ANKRD11,
LIN52, MRPL22, NFE2L1, FAM182B, ZBTB7A, FBRSL1, SUPT3H, KAT2B, CDC27, KLF1, SGK1, DPM3, FBXO7, SIM2, SPRED2, DNAJC5B, MAFB, PDE7B, PSTPIP1, PUM1, ECE2, IRS1, COX6A1P2, XXYLT1, NHERF2,
SLC40A1, PPARG, COL11A2, OR8S1, PSD4, BCL11A, BCAS1, PAX8, MRPL14, MYO15A, POU2AF3, CLCNKB, ECE1, PDE8B, GON4L, HMGA1, DNAJC24, RBM38, CXCL12, FLVCR1, OR14J1, TRMT61A, TUBGCP4, CDKAL1, KDR,
MTHFR, SHROOM3, FOXO1, ADGRL4, C2, KCNJ12, NAMPTP1, RUNX1, SESN3, ACO1, SLC20A2, CSRP3, GCDH, ITSN2, SPECC1, ZNF429, JMJD1C, WIPI2, CITED2, CUX2, STN1
